Organism: Homo sapiens
Source: miEAA, NPInter mature

microRNAs (2):
hsa-miR-136-3p, hsa-miR-340-5p

microRNA set: SCRN2
